Disease: myopathy with extrapyramidal signs
Species: Homo sapiens
Database: Alliance of Genome Resources disease annotations
Description: A myopathy characterized by early childhood onset of proximal muscle weakness, with development of progressive extrapyramidal motor signs in most patients, and learning disabilities that has material basis in compound heterozygous or homozygous mutation in the MICU1 gene on chromosome 10q22.1.
Identifier: DOID:0111335
Synonyms: MICU1-RELATED CONDITION; MICU1-RELATED DISORDERS; MPXPS; proximal myopathy with extrapyramidal signs
Parent terms: is a autosomal recessive disease; is a myopathy; is a Muscle Weakness
Evidence codes: IAGP association of genotype and phenotype; IEA electronic annotation

Associated genes (1):
- MICU1 (mitochondrial calcium uptake 1): implicated, IAGP | implicated via orthology, IEA based on MICU1 (Dme)
